Organism: Homo sapiens
Source: GenCC gene-disease validity submissions

Genes (1):
- HPGD (15-hydroxyprostaglandin dehydrogenase): supportive (autosomal recessive, Orphanet) PMID:18500342 PMID:21438135

Disease: cranio-osteoarthropathy
Identifier: MONDO:0015466
